Gene set: NCI-H526
Species: Homo sapiens
Database: Harmonizome dataset Sanger Dependency Map Cancer Cell Line Proteomics
Description: cell line derived from Small Cell Lung Carcinoma Metastasis (Cell Model Passports, SIDM01128)
Link: https://cellmodelpassports.sanger.ac.uk/passports/SIDM01128
Set type: cell line
Association: gene-cell line associations by differential expression of genes across cell lines
Measurement: protein expression by mass spectrometry

Higher abundance (100):
AAMDC, ACADSB, ACBD6, ACO1, ACYP1, ALKBH1, ANP32E, CCDC43, CELF1, CHAMP1, CKB, COL12A1, CRYM, DDX1, DENND4C, DGKZ, DLAT, DPYSL3, DTD1, ENSA, FAM50A, GDI1, GLUL, HDGF, HMBS,
HNRNPUL2, HSPA4L, HTT, HUWE1, IL13RA1, IMPA1, IRGQ, JMY, KDM4A, KMT2A, LOC105376464, LOC105378547, LUC7L2, LYPLA1, MACROD1, MBTD1, MDC1, NAP1L4, NIT1, NR2C2AP, NRGN, OSBP, PAFAH1B2, PAFAH1B3, PBXIP1,
PDE4DIP, PHF8, PITRM1, PLA2G4A, PMVK, POGZ, POU2F3, POU3F4, PPIH, PPM1A, PPP1R14B, PSD2, PSIP1, PTBP2, PTS, RBKS, RBM38, RDX, REXO2, RNF214, SAE1, SCEL, SCML2, SESN2, SMARCC1,
SMARCE1, SORL1, SRL, SRPK2, STAU2, STK39, SUPT4H1, TBCB, THYN1, TIPRL, TLE3, TPD52, TRAPPC3, TRIM33, TUBB2B, UBA2, UBE2Q1, UBE4A, UCHL3, UCK2, USP28, VBP1, ZFAND6, ZMYM2, ZNF428

Lower abundance (98):
- MRPS7 (mitochondrial ribosomal protein S7)
- DHRS7B (dehydrogenase/reductase 7B)
- ZNF106 (zinc finger protein 106)
- DPAGT1 (dolichyl-phosphate N-acetylglucosaminephosphotransferase 1)
- RNPS1 (RNA binding protein with serine rich domain 1)
- KIF1B (kinesin family member 1B)
- RPL26 (ribosomal protein L26)
- COG8 (component of oligomeric golgi complex 8)
- FTSJ3 (FtsJ RNA 2'-O-methyltransferase 3)
- ELMO2 (engulfment and cell motility 2)
- SMAD3 (SMAD family member 3)
- LOC101929355
- TOPBP1 (DNA topoisomerase II binding protein 1)
- TJP3 (tight junction protein 3)
- NLE1 (notchless homolog 1)
- GPR107 (G protein-coupled receptor 107)
- MPDZ (multiple PDZ domain crumbs cell polarity complex component)
- GALNT2 (polypeptide N-acetylgalactosaminyltransferase 2)
- SEL1L (SEL1L adaptor subunit of SYVN1 ubiquitin ligase)
- MRPS34 (mitochondrial ribosomal protein S34)
- L3MBTL3 (L3MBTL histone methyl-lysine binding protein 3)
- WDR74 (WD repeat domain 74)
- PEX16 (peroxisomal biogenesis factor 16)
- A2M (alpha-2-macroglobulin)
- ROCK1 (Rho associated coiled-coil containing protein kinase 1)
- FBXO5 (F-box protein 5)
- DHRS3 (dehydrogenase/reductase 3)
- GCDH (glutaryl-CoA dehydrogenase)
- MSI1 (musashi RNA binding protein 1)
- MRPS2 (mitochondrial ribosomal protein S2)
- GNG12 (G protein subunit gamma 12)
- STXBP2 (syntaxin binding protein 2)
- GOLGA7 (golgin A7)
- MRPS27 (mitochondrial ribosomal protein S27)
- PYCR2 (pyrroline-5-carboxylate reductase 2)
- STX4 (syntaxin 4)
- SLC20A1 (solute carrier family 20 member 1)
- NUP62 (nucleoporin 62)
- RAB8A (RAB8A, member RAS oncogene family)
- WRAP73 (WD repeat containing, antisense to TP73)
- FSD1 (fibronectin type III and SPRY domain containing 1)
- SFXN4 (sideroflexin 4)
- MATN2 (matrilin 2)
- RPF2 (ribosome production factor 2 homolog)
- TMEM109 (transmembrane protein 109)
- MRPL20 (mitochondrial ribosomal protein L20)
- SNTB2 (syntrophin beta 2)
- HEATR1 (HEAT repeat containing 1)
- TEX10 (testis expressed 10)
- SLC25A15 (solute carrier family 25 member 15)
- ESYT1 (extended synaptotagmin 1)
- ALG13 (ALG13 UDP-N-acetylglucosaminyltransferase subunit)
- PNMA1 (PNMA family member 1)
- KHK (ketohexokinase)
- UFSP2 (UFM1 specific peptidase 2)
- NOL8 (nucleolar protein 8)
- ITM2B (integral membrane protein 2B)
- VPS26A (VPS26 retromer complex component A)
- SF3B3 (splicing factor 3b subunit 3)
- TRDN (triadin)
- CHID1 (chitinase domain containing 1)
- COL6A3 (collagen type VI alpha 3 chain)
- TM9SF1 (transmembrane 9 superfamily member 1)
- MYCN (MYCN proto-oncogene, bHLH transcription factor)
- SLC23A3 (solute carrier family 23 member 3)
- DESI1 (desumoylating isopeptidase 1)
- PTCD1 (pentatricopeptide repeat domain 1)
- PRRC1 (proline rich coiled-coil 1)
- TIMMDC1 (translocase of inner mitochondrial membrane domain containing 1)
- SPECC1L (sperm antigen with calponin homology and coiled-coil domains 1 like)
- MRPL22 (mitochondrial ribosomal protein L22)
- MRPS15 (mitochondrial ribosomal protein S15)
- RRP12 (ribosomal RNA processing 12 homolog)
- MBOAT7 (membrane bound acylglycerophosphatidylinositol O-acyltransferase MBOAT7)
- UTP20 (UTP20 small subunit processome component)
- ARFGEF1 (ARF guanine nucleotide exchange factor 1)
- TDRD7 (tudor domain containing 7)
- DECR1 (2,4-dienoyl-CoA reductase 1)
- TM7SF3 (transmembrane 7 superfamily member 3)
- ACSL5 (acyl-CoA synthetase long chain family member 5)
- BMS1 (BMS1 ribosome biogenesis factor)
- QSOX1 (quiescin sulfhydryl oxidase 1)
- IARS2 (isoleucyl-tRNA synthetase 2, mitochondrial)
- COX8A (cytochrome c oxidase subunit 8A)
- SAMM50 (SAMM50 sorting and assembly machinery component)
- POLR1B (RNA polymerase I subunit B)
- MTERF4 (mitochondrial transcription termination factor 4)
- HSPB1 (heat shock protein family B (small) member 1)
- TUBGCP6 (tubulin gamma complex component 6)
- BLOC1S6 (biogenesis of lysosomal organelles complex 1 subunit 6)
- CAPN2 (calpain 2)
- ACBD3 (acyl-CoA binding domain containing 3)
- SH3BP1 (SH3 domain binding protein 1)
- MGAT2 (alpha-1,6-mannosyl-glycoprotein 2-beta-N-acetylglucosaminyltransferase)
- GLUD1 (glutamate dehydrogenase 1)
- NT5DC3 (5'-nucleotidase domain containing 3)
- C1QBP (complement C1q binding protein)
- EEIG2 (EEIG family member 2)
